BRAF (B-Raf proto-oncogene, serine/threonine kinase)
Homo sapiens, KEA3, Cheng.PPI library

Content: binding partners compiled by Cheng and colleagues

Interacting proteins (32):
AKT1 BRAP CCDC88A HRAS MAP2K1 MAP2K2 MAP3K1 MAPK1 MAPK3 MRAS NEDD4L OIP5 PAK2 PRKACA PRKCA PRKCE RAF1 RAP1A RAP1GAP RHEB RNF149 RPS6KA2 S100A9 SFN SGK1
TERF1 TIMM50 YWHAB YWHAG YWHAH YWHAQ YWHAZ
